regulation of heart rate
Danio rerio, Gene Ontology annotations

Any process that modulates the frequency or rate of heart contraction.

Identifier: GO:0002027
Synonyms: cardiac chronotropy; regulation of heart contraction rate; regulation of rate of heart contraction
Parent terms: is a regulation of heart contraction; is a regulation of biological quality
Child terms with annotated genes: negative regulation of heart rate (2); positive regulation of heart rate (3); regulation of heart rate by cardiac conduction (1)
Aspect: biological process
Evidence codes: IEA electronic annotation; IGI genetic interaction; IMP mutant phenotype

Genes annotated directly (7):
- adrb2b (adrenoceptor beta 2, surface b): acts upstream of or within, IMP PMID:21490253
- chd7 (chromodomain helicase DNA binding protein 7): acts upstream of or within, IMP PMID:37239446
- mybpc3 (myosin binding protein C3): acts upstream of or within, IMP PMID:25281569
- phox2ba (paired like homeobox 2Ba): acts upstream of or within, IMP PMID:37239446
- sorbs2b (sorbin and SH3 domain containing 2b): acts upstream of or within, IGI with ZFIN:ZDB-MRPHLNO-210409-2, ZFIN:ZDB-MRPHLNO-210409-3 PMID:32808564
- tmem161b (transmembrane protein 161B): involved in, IMP PMID:33597309
- tnni3k (TNNI3 interacting kinase): involved in, IEA

Further genes annotated to more specific terms (6):
adm2b, pln1, spx, adma, kcne4, admb
